positive regulation of sister chromatid cohesion
Macaca mulatta, Gene Ontology annotations

Any process that activates or increases the frequency, rate or extent of sister chromatid cohesion.

Identifier: GO:0045876
Synonyms: up regulation of sister chromatid cohesion; up-regulation of sister chromatid cohesion; upregulation of sister chromatid cohesion
Parent terms: is a regulation of sister chromatid cohesion; is a positive regulation of cell cycle process; is a positive regulation of chromosome organization
Regulates: positively regulates sister chromatid cohesion
Child terms with annotated genes: positive regulation of maintenance of sister chromatid cohesion (5)
Aspect: biological process
Evidence codes: IEA electronic annotation

Genes annotated directly (3):
- DDX11 (DEAD/H-box helicase 11): involved in, IEA
- FEN1 (flap structure-specific endonuclease 1): involved in, IEA
- RAD21 (RAD21 cohesin complex component): involved in, IEA

Further genes annotated to more specific terms (5):
BUB1 MACROH2A1 NSMCE2 SLF1 SLF2
